Transcription factor: GATA4 (GATA binding protein 4) (part 5 of 6)
Species: Homo sapiens
Database: UniBind robust binding sites
Method: ChIP-seq peaks with a well-placed motif match, within 1000 bases of a transcription start site; from most of the collection's experiments

Genes with a site, most supported first, continued:
FKBP10, ACLY, CNP, RAB5C, ENSG00000267261, ENSG00000267658, AC099811.1, ENSG00000289579, PSMC3IP, AC067852.5, ENSG00000280183, AC100793.2, AOC4P, RPL27, ENSG00000288909, ETV4, MPP2, ASB16, GRN, GPATCH8, AC091152.2, CCDC43, ENSG00000279879, AC015936.2, RNA5SP443,
ENSG00000267446, ENSG00000291175, KANSL1, WNT3, ENSG00000262879, AC002558.3, AC002558.2, CDK5RAP3, NFE2L1-DT, LOC124904151, HOXB-AS1, HOXB3, HOXB9, ATP5MC1, ENSG00000270781, IGF2BP1, AC091133.3, KAT7, AC009720.1, ENSG00000250282, AC015909.4, MRPL27, EME1, ACSF2, LUC7L3,
TOB1, SPAG9, MBTD1, TOM1L1, AC007638.1, ENSG00000243058, ENSG00000262408, AC004584.1, MSI2, AC015845.2, MRPS23, ENSG00000280233, ENSG00000285930, MIR4736, RNF43, MTMR4, ENSG00000289147, TRIM37, LOC124904039, MIR454, MIR301A, YPEL2, AC091059.1, ENSG00000265313, RNU6-450P,
HEATR6, ENSG00000267416, AC025048.7, APPBP2, ENSG00000259349, ENSG00000267678, RN7SL606P, INTS2, MED13, RNU6-446P, AC005828.2, ENSG00000271919, LOC105371856, AC005828.5, SNORD104, SNHG25, ENSG00000270714, LRRC37A3, ENSG00000264057, ENSG00000266155, ENSG00000272346, ENSG00000280299, AMZ2P1, RGS9, LINC02563,
CEP112, ENSG00000289587, MIR634, PSMD12, KPNA2, ENSG00000266117, AC005332.3, AC005495.2, ENSG00000289371, LINC01152, AC011120.1, VCF1, MTNAP1, ENSG00000234721, AC064805.1, ENSG00000264659, GRIN2C, FDXR, ENSG00000270993, ARMC7, AC022211.1, AC011933.4, LLGL2, UNC13D, WBP2,
SRP68, AC015802.3, SNHG16, AC015802.4, SNORD1C, ST6GALNAC1, MXRA7, AC005837.4, LINC02080, LOC105371899, ENSG00000280122, LOC400622, ENSG00000279572, AFMID, ENSG00000267737, SCAT1, LGALS3BP, C1QTNF1, ENGASE, ENSG00000262772, CCDC40, TBC1D16, ENSG00000279259, CARD14, ENDOV,
MIR4730, ENSG00000185168, ENSG00000278200, ENSG00000289140, TSPAN10, NPB, DCXR, DCXR-DT, FASN, WDR45B, ENSG00000279613, AC024361.1, CLUL1, ENSG00000176912, ENSG00000266575, ENSG00000265179, AP000894.3, SMCHD1, EMILIN2, ENSG00000289061, LOC124900407, ENSG00000277447, AP005329.3, AP001025.1, ENSG00000266373,
DLGAP1-AS3, LOC100422274, EPB41L3, L3MBTL4-AS1, SCML2P1, LOC124900409, PTPRM, GACAT2, AP005899.1, PPP4R1, VAPA, AC006238.1, AP005271.1, ENSG00000264876, LINC01254, ENSG00000263682, AP001269.4, ENSG00000266955, ENSG00000267199, ENSG00000267032, ENSG00000279275, RNMT, RNU6-316P, ENSG00000283294, AP006565.1,
ESCO1, MIR320C1, RN7SL233P, MIR133A1HG, AC091588.1, RNU6-702P, RPL23AP77, TTC39C, HRH4, ENSG00000266181, AC007922.3, LINC01915, AC018697.1, ENSG00000264345, SS18, TAF4B, ENSG00000263829, KCTD1, CDH2, AC117569.1, AC017100.1, RPS15AP35, GAREM1, LOC112268208, NOL4,
AC104985.1, ENSG00000280406, DTNA, DTNA-AS1, GALNT1, LINC01902, LINC00907, MLECP1, ENSG00000267337, ENSG00000280365, ENSG00000267101, SLC14A2, ENSG00000266988, KATNAL2, HDHD2, MIR4527, SMAD2, ENSG00000286583, ENSG00000279629, ENSG00000279250, ENSG00000267764, SNORD58A, RPL17-C18orf32, ENSG00000267322, AC091044.1,
MRO, LINC01630, ENSG00000264296, ENSG00000267647, TCF4, ENSG00000267402, LINC01416, AC009271.1, LOC105372132, LINC02565, AC100847.1, AC105105.3, AC104365.3, CPLX4, AC010776.3, ENSG00000267486, RPLP0P12, MC4R, AC105094.2, RNF152, RELCH, PIGN, AC100843.1, SERPINB7, AC110597.1,
DSEL-AS1, AC005909.1, AKR1B10P2, RNU6-39P, AC026585.1, ENSG00000264845, AC119868.2, CD226, ENSG00000266304, LINC01910, ENSG00000265698, ENSG00000278971, FBXO15, ENSG00000235297, AC009704.3, ENSG00000264116, AC093330.3, AC091027.2, AC068473.2, TXNL4A, PLPP2, MIER2, ENSG00000267530, LOC101928450, MED16,
RNU6-9, ABCA7, STK11, GAMT, UQCR11, ENSG00000267059, RNU6-1223P, AC005256.1, LOC100288123, REXO1, KLF16, ENSG00000279653, MKNK2, RN7SL121P, AC092068.1, MIR7850, SLC39A3, ENSG00000267001, ZNF57, SMIM24, ENSG00000252408, ENSG00000266959, HMG20B, TJP3, DAPK3,
EEF2, ZBTB7A, YJU2, ENSG00000280247, UBXN6, AC011498.1, HDGFL2, LRG1, ENSG00000267385, MYDGF, FEM1A, AC005523.1, TINCR, CATSPERD, LONP1, VMAC, GTF2F1, ENSG00000214347, MIR6790, ZNF557, MBD3L3, INSR, STXBP2, AC008763.1, RPL21P129,
CLEC4GP1, AC010336.3, AC010336.2, HNRNPM, ENSG00000279827, ENSG00000267332, ENSG00000267775, ENSG00000224689, ANGPTL6, AC011511.3, KRI1, TMED1, C19orf38, ENSG00000267082, TSPAN16, ENSG00000267174, AC011472.3, RAB3D, TMEM205, CCDC159, CNN1, ZNF823, ENSG00000237273, RPL17P47, ZNF563,
ENSG00000269242, AC018761.2, SYCE2, MIR6515, NFIX, STX10, IER2, AC011446.3, RFX1, AC022098.4, RLN3, PALM3, LOC124904642, ADGRE5, ADGRE3, SLC1A6, HACL2, BRD4, WIZ, ENSG00000225067, CYP4F8, AC093072.1, CLEC4OP, ENSG00000288618, CYP4F2,
AC008894.1, RAB8A, HSH2D, KLF2-DT, AC008764.5, NWD1, F2RL3, USE1, AC010463.3, ABHD8, PLVAP, HMGB3P29, AC010319.3, PGLS, PGLS-DT, RPL21P130, MAP1S, B3GNT3, IL12RB1, PDE4C, UBA52, ENSG00000288837, TMEM161A, RFXANK, BORCS8,
PBX4, ENSG00000270402, ZNF14, ZNF93, ENSG00000267383, ENSG00000268620, ZNF737, AC123912.2, LINC01224, ENSG00000268455, BNIP3P40, ENSG00000266906, ERVE-5, RNA5SP470, UQCRFS1, UQCRFS1-DT, AC008798.2, ZNF507, ENSG00000290058, ENSG00000267611, AC008738.3, AC008738.5, AC008738.2, KCTD15, LSM14A,
GARRE1, LOC124904695, ZNF302, GRAMD1A, ENSG00000269303, SCN1B, HPN-AS1, ENSG00000285526, FXYD3, USF2, ENSG00000288942, HAMP, MIR5196, LINC01531, FFAR2, ALKBH6, ENSG00000248101, LOC101927572, TBCB, POLR2I, ZNF461, ENSG00000291239, ZNF585B, ZNF527, AC022148.2,
ZNF573, ENSG00000267422, SPINT2, YIF1B, GGN, SPRED3, MAP4K1-AS1, ENSG00000267375, NCCRP1, ENSG00000213926, IFNL4P1, IFNL1, DYRK1B, ZNF780A, AC005614.1, ENSG00000269749, MAP3K10, CCNP, BLVRB, SPTBN4, ITPKC, RAB4B, EGLN2, CYP2A7, CYP2B7P,
CYP2F1, AXL, TMEM91, TGFB1, PCAT19, LYPD4, MIR6797, CIC, LIPE, CXCL17, PSG6, CEACAMP10, ZNF428, PLAUR, ENSG00000176222, ZNF230, ZNF230-DT, ZNF222, ENSG00000267022, ENSG00000267144, ZNF284, IGSF23, ENSG00000279095, CEACAM16, ENSG00000252200,
CEACAM16-AS1, CBLC, NECTIN2, ENSG00000280087, CLPTM1, ZNF296, MARK4, EML2, MIR330, AC074212.1, ENSG00000267395, IGFL3, ENSG00000268879, LOC93429, IGFL2-AS1, IGFL1, AC006262.3, CALM3, PRKD2, STRN4, FKRP, BBC3, DHX34, ENSG00000288827, EHD2,
NOP53, RPL23AP80, CRX, PLA2G4C, ENSG00000280353, AC011466.1, KDELR1, DBP, FUT2, RASIP1, HSD17B14, AC026803.1, BAX, AC008687.3, SNORD35B, COX6CP7, BCL2L12, IRF3, KCNC3, KLK1, KLK6, AC011483.1, KLK7, KLK10, KLK13,
CTU1, ENSG00000268581, ENSG00000267895, CD33, ENSG00000268957, CEACAM18, ENSG00000269388, LINC01530, FPR2, FPR1, ZNF649, ZNF615, ENSG00000243680, AC011468.3, ZNF480, ENSG00000277977, VN1R4, ENSG00000269118, ZNF765, VN1R103P, MIR371A, MIR372, AC008753.2, MIR371B, MIR935,
TMC4, LENG8, KIR2DL3, KIR2DL1, AC010327.8, ENSG00000267110, SHISA7, ENSG00000279063, FIZ1, ZNF524, EPN1, LINC01864, ENSG00000266907, SLC25A36P1, ZNF582, ZNF582-DT, ENSG00000288899, ZNF548, ENSG00000269533, ZNF419, ENSG00000268107, ZNF773, ZNF416, ZIK1, ZNF154,
ZNF776, ZNF552, ENSG00000268750, ZNF606, ZNF606-AS1, LOC100419847, ZNF837, EIPR1, ADI1, LOC124907725, AC108488.1, COLEC11, AC010907.2, ENSG00000225964, CMPK2, LOC124905951, LOC100506274, ENSG00000290092, AC007463.1, AC007463.2, ENSG00000236008, ID2, RPL30P3, GRHL1, AC104794.4,
RRM2, ATP6V1C2, LINC01954, E2F6, LPIN1, AC073062.1, AC010745.4, ENSG00000235911, WDR35, WDR35-DT, RPS16P2, RNU6-961P, RN7SL140P, ENSG00000235411, RNU7-113P, LDAH, AC018742.1, ENSG00000270654, ENSG00000234207, LOC107985792, AC012506.2, ENSG00000235497, RPS13P4, CENPO, PTRHD1,
ENSG00000235072, ENSG00000224220, RAB10, ENSG00000231655, KCNK3, TMEM214, SLC5A6, ATRAID, MPV17, EIF2B4, SNX17, GCKR, SUPT7L, SLC4A1AP, LINC01460, SPDYA, AC097724.1, SNORD53, PCARE, CLIP4, LOC101929386, LCLAT1, ENSG00000270422, MEMO1, BIRC6-AS2,
RN7SL602P, RACK1P2, STRN, HEATR5B, GPATCH11, AC007390.2, QPCT, ENSG00000289545, RPL7P12, LINC02613, GALM, GEMIN6, DHX57, MORN2, ENSG00000252473, MAP4K3-DT, LINC01794, HNRNPA1P57, EML4-AS1, COX7A2L, MTA3, ZFP36L2, LINC01126, AC010883.1, ENSG00000252804,
PREPL, CAMKMT, AC009236.1, SRBD1, AC016722.1, ENSG00000239332, MCFD2, AC073283.2, RN7SKP119, MSH2, ENSG00000235369, ENSG00000201010, LOC105374593, NRXN1, ERLEC1, ENSG00000115239, AC008280.3, RNU7-172P, ENSG00000237887, AC092839.2, EML6, ENSG00000231334, LOC124900537, EFEMP1, ENSG00000271115,
ENSG00000225226, AC007100.1, AC009970.1, BCL11A, AC010733.2, PUS10, PEX13, ENSG00000289247, ENSG00000277498, COMMD1, RN7SL51P, TMEM17, EHBP1-AS1, RPS4XP5, PELI1, LGALSL, ENSG00000223935, RPS10P9, RPL11P1, ENSG00000172974, ENSG00000273763, LINC01797, LINC01829, ENSG00000235495, C1D,
AC017083.2, PPP3R1, ENSG00000283586, GKN2, GKN1, ENSG00000232228, ANXA4, AC016700.3, ATP6V1B1-AS1, ZNF638, RNU6-105P, RNU2-39P, STAMBP, DGUOK, SLC4A5, DCTN1-AS1, WDR54, ENSG00000159239, C2orf81, LOXL3, ENSG00000108442, MIR5000, TACR1-AS1, ENSG00000286260, REG1A,
ENSG00000230237, MIR8080, AC012355.1, ST6GALNAC2P1, ENSG00000186854, RETSAT, ELMOD3, CAPG, VAMP5, MIR6071, RN7SKP83, ST3GAL5, AC012511.1, POLR1A, PTCD3, LOC124900517, CHMP3, FABP1, ENSG00000224291, IGKV2-18, IGKV2-24, ENSG00000253202, IGKV2D-18, ENSG00000233105, ANKRD33BP1,
NEURL3, MGAT4A, AFF3, AC092667.1, LINC01849, LOC107985789, LINC01870, ENSG00000281162, IL1R2, AC007271.1, AC007278.1, SLC67A2, TMEM182, ENSG00000231723, MRPS9-AS2, SULT1C4, GCC2, GCC2-AS1, LIMS1-AS1, CCDC138, RPL39P16, MIR4435-2, ENSG00000236307, AC093675.2, ENSG00000278962,
ZC3H8, ZC3H6, AC012442.1, SLC20A1, IL1A, AMANZI, ENSG00000289035, ACTR3, ACTR3-AS1, AC110769.2, ENSG00000235871, INSIG2, STEAP3, TMEM177, MTND3P10, MTND4P26, MTND4LP14, AC073257.2, TFCP2L1, ENSG00000270798, ENSG00000286481, GYPC, AC012508.1, AC012508.2, AC110926.2,
NIFKP9, MAP3K2, RNY4P7, ZFP91P1, ENSG00000286873, SAP130, RNA5SP103, ENSG00000224352, FAM168B, MTCO1P18, MTND2P18, RNU6-175P, NCKAP5, ENSG00000289534, ENSG00000234060, R3HDM1, MANEALP1, DARS1-AS1, CXCR4, SPOPL, ENSG00000228043, LINC01853, ENSG00000277306, ENSG00000238065, ENSG00000228134,
AC013437.1, AC092484.1, ENSG00000279876, ENSG00000229143, EPC2, ENSG00000226340, MMADHC-DT, LINC01931, RND3, AC104777.1, TNFAIP6, ENSG00000234272, FMNL2, AC012501.2, ENSG00000228837, ERMN, AC091488.1, RNU6-932P, UPP2, CCDC148-AS1, AC005042.2, PKP4-AS1, RNU2-21P, MIR6888, ENSG00000270893,
RBMS1, TANK, ENSG00000224467, RNA5SP108, TBR1, MTNAP1P1, RPEP5, ENSG00000230918, AC008063.2, SLC38A11, AC019197.1, AC011303.1, AC009495.2, ENSG00000236107, RN7SKP152, SPC25, DHRS9, LOC124900531, ENSG00000227176, MYO3B, ENSG00000213981, ENSG00000234350, GAD1, AC007405.2, AC007405.4,
CYBRD1, DYNC1I2, RNU6-182P, DLX2, DLX2-DT, ITGA6, ENSG00000225205, LOC100289479, ENSG00000213148, LOC100129456, RN7SL65P, ENSG00000227180, CHN1, RNU6-763P, ENSG00000277948, ATP5MC3, RPS15AP14, LNPK, ENSG00000279160, MTX2, AC017048.2, MIR3128, AC019080.5, MIR6512, IFT70B,
PDE11A, OSBPL6, FKBP7, ENSG00000237298, ENSG00000279598, ZNF385B, CWC22, ENSG00000270289, UBE2E3, AC068196.1, ITPRID2, DUSP19, ZNF804A, LOC105373780, ENSG00000237877, ENSG00000227227, AC133106.1, COL5A2, ENSG00000213601, SLC40A1, ENSG00000276828, HIBCH, AC006460.1, AC067945.2, AC067945.4,
MYO1B-AS1, CAVIN2, PCGEM1, AC073973.1, AC104823.1, AHCYP5, AC114760.2, RN7SL820P, ANKRD44, SF3B1, MOB4, HSPD1, BOLL, AC020719.1, ENSG00000225421, AC020718.1, RNY4P34, RNU1-133P, BZW1-AS1, RNU6-762P, NDUFB3, HYCC2, MTND3P16, MTND4LP16, MTND4P29,
TMEM237, AC007279.2, SNORD70, SNORD11, AC064836.3, BMPR2, ENSG00000227454, MTND3P17, MTND4LP17, FAM117B, ENSG00000240761, ICA1L, RPL23AP36, RN7SL670P, AC080075.1, RAPH1, KRT18P39, AC016903.1, LOC105373845, NRP2, Vault, INO80D, MIR2355, AC007879.4, LINC01802,
RNA5SP116, CRYGC, ENSG00000228111, MAP2, AC007038.2, ENSG00000229127, CPS1, AC093865.1, AC079610.1, ABCA12, AC093382.1, ENSG00000279348, TNP1, ENSG00000233143, RN7SKP43, LOC100533848, AC021016.2, TMBIM1, VIL1, PLCD4, BCS1L, ZNF142, WNT6, ENSG00000224928, ENSG00000236445,
FEV, ABCB6, STK16, GLB1L, AC009955.4, MIR4268, TMEM256P2, ENSG00000234446, ENSG00000226666, CCDC140, GAPDHP49, ACSL3, ENSG00000278083, AP1S3, WDFY1, ENSG00000286239, SERPINE2, ENSG00000228681, AC073052.2, ENSG00000230621, AC062015.1, IRS1, AC010735.2, RHBDD1, ENSG00000290086,
COL4A4, SCYGR5, ENSG00000272237, RNU6-624P, LINC01807, SP100, RNU6-451P, ENSG00000283202, ITM2C, AC009407.1, PSMD1, ENSG00000283491, LINC00471, AC017104.6, RPL28P2, ENSG00000260622, MIR562, EIF4E2, TIGD1, MIR5001, EEF1B2P7, NGEF, LOC101928881, AC114812.2, ENSG00000248114,
ENSG00000248705, SH3BP4, ENSG00000231032, AC084030.1, MLPH, ENSG00000289261, MIR6811, RAB17, AC012076.1, RAMP1, SCLY, LINC01107, ENSG00000234279, ENSG00000219159, ENSG00000225521, AC104841.1, AC005104.1, STK25, ENSG00000289555, DEFB132, NRSN2-AS1, SLC52A3, FKBP1A, MIR6869, ENSG00000274322,
NSFL1C, LOC100289473, AL117335.1, ENSG00000241690, C20orf141, OXT, DDRGK1, AL109976.1, GFRA4, ADISSP, CDC25B, AL031670.1, AL139350.1, ENSG00000231071, AL133396.2, ENSG00000252096, SLC23A2, AL121890.2, AL121890.4, RNU1-55P, TRMT6, MCM8, ENSG00000286235, MCM8-AS1, MIR8062,
RN7SL547P, HAO1, ENSG00000228438, SNAP25-AS1, ENSG00000230750, JAG1, LOC101929413, AL158042.1, ENSG00000230990, LINC00687, RN7SKP111, AL109838.1, ENSG00000234265, LOC100286962, SNORD17, DTD1, SCP2D1, SLC24A3-AS1, RIN2, AL121761.1, CFAP61, ENSG00000234104, KIZ, ENSG00000233492, LOC284788,
LINC00656, ENSG00000279164, LINC03125, LINC01431, CST13P, CST3, ENSG00000232595, ENSG00000274173, RNU6-1257P, AL035661.2, PYGB, ENSG00000236542, HM13-IT1, HM13-AS1, MIR3193, ATP5MFP7, RNA5SP481, POFUT1, PLAGL2, KIF3B, ENSG00000287850, LOC101929698, DNMT3B, BPIFA1, ENSG00000214200,
AL031668.1, DYNLRB1, ENSG00000231034, TP53INP2, AL109824.1, GGT7, MYH7B, GSS, EDEM2, MMP24OS, ENSG00000261582, GDF5, CEP250, MIR1289-1, ERGIC3, ENSG00000224497, RNU6-759P, CPNE1, RBM12, RBM39, ENSG00000289872, AL035420.1, AL035420.3, AL035420.2, DLGAP4-AS1,
TGIF2-RAB5IF, TLDC2, MROH8, AL034422.1, RPL7AP14, BLCAP, TTI1, RPRD1B, AL391095.1, AL133419.1, MAFB, ZHX3, LOC124900461, SRSF6, ENSG00000288000, Z98752.1, IFT52, Z98752.4, ENSG00000132832, CCN5, AL118522.1, PABPC1L, PI3, SLPI, WFDC6,
ENSG00000291238, WFDC11, RNU6ATAC38P, TNNC2, SPATA25, SLC35H1, SLC13A3, SLC2A10, LOC100131496, AL031666.3, RNA5SP486, AL357558.3, AL035106.1, SNAP23P1, ZNFX1, ENSG00000277830, SPATA2, RNF114, PELATON, RNU6-347P, RPL36P1, ENSG00000287886, MIR4756, AL109829.1, ENSG00000280387,
AL109806.2, AL133232.1, RBM38, ENSG00000218018, ENSG00000124097, PCK1, AL035541.1, AL050327.1, GNAS, EDN3, LSM14B, ENSG00000289236, LOC105376995, AL357033.3, ENSG00000277496, SLCO4A1-AS1, ENSG00000272259, EEF1A2, TPD52L2, ENSG00000290226, ENSG00000278678, HSPA13, SAMSN1, LOC105372738, ASMER1,
RNU6-1326P, AJ009632.2, USP25, ENSG00000214976, ENSG00000280432, ENSG00000232260, ENSG00000244676, ENSG00000279156, ENSG00000215353, FDPSP6, ENSG00000231136, ENSG00000287109, GABPA, AP001442.1, APP, AP001439.1, CYYR1-AS1, AP001599.1, EIF4A1P1, RWDD2B, CCT8, AF124730.1, LINC00189, RNA5SP490, SYNJ1,
PAXBP1-AS1, IFNAR1, ENSG00000289238, MIR6501, LINC01426, CBR3-AS1, DOP1B, ENSG00000233818, PIGP, TTC3, DYRK1A, ENSG00000289927, RPSAP64, SNORA62, AF129408.1, ENSG00000232608, ENSG00000238141, HMGN1, GET1, ENSG00000227406, LINC00323, MX2, AP001619.1, ENSG00000289322, TFF2,
UBASH3A, ERVH48-1, PKNOX1, ENSG00000226543, ENSG00000228709, ADARB1, SSR4P1, LINC00334, AJ011931.1, LOC101928796, SPATC1L, ENSG00000228404, LOC128092249, KRT18P62, GNB1L, RTL10, ENSG00000289960, COMT, ARVCF, TANGO2, LINC00896, RNY1P9, MIR649, LRRC74B, ENSG00000206145,
ENSG00000290799, ENSG00000289564, MAPK1, ENSG00000249333, IGLVIV-53, IGLV7-46, ZDHHC8BP, VPREB3, CABIN1, UPB1, ADORA2A-AS1, KIAA1671, KIAA1671-AS1, RNA5SP494, ENSG00000231933, HPS4, SRRD, MIR548J, MIAT, AL008638.4, AL049536.1, ENSG00000289489, PITPNB, TTC28-AS1, ENSG00000277460,
HSCB, Z93930.2, THOC5, ASCC2, ENSG00000289846, ENSG00000249590, AC004832.5, GAL3ST1, PES1, EIF4ENIF1, AL096701.4, PRR14L, DEPDC5, ENSG00000285404, ENSG00000227813, RFPL2, RTCB, BPIFC, FBXO7, ENSG00000236054, RNA5SP497, ENSG00000232073, LARGE1, LARGE1-AS1, ISX,
MIR3909, MIR6069, MB, APOL4, Z82215.1, MPST, KCTD17, MFNG, CARD10, PDXP, ANKRD54, MIR658, SOX10, AL022322.1, CSNK1E, TPTEP2-CSNK1E, ENSG00000291015, CBY1, FAM227A, GTPBP1, CBX6, APOBEC3B, APOBEC3B-AS1, LOC107985563, ENSG00000226024,
PDGFB, RPL7P52, ENSG00000272834, DNAJB7, L3MBTL2, ZC3H7B, TEF, SMIM45, NAGA, Z99716.2, ENSG00000213790, LOC101927344, RRP7A, SERHL2, POLDIP3, Z93241.1, RNU12, RPL5P34, BIK, SCUBE1-AS1, ENSG00000182257, ENSG00000241990, AL121672.3, ENSG00000235159, ENSG00000289044,
ENSG00000197182, GTSE1, GTSE1-DT, LOC105377205, ZBED4, AL671710.1, MOV10L1, SELENOO, TRABD-AS1, KLHDC7B-DT, ENSG00000289947, KLHDC7B, CHKB-DT, AC087430.1, CNTN6, CRBN, ENSG00000229241, AC023483.1, ITPR1, ITPR1-DT, ENSG00000199815, LOC124900561, RAD18, SRGAP3-AS2, THUMPD3-AS1,
LHFPL4, BRPF1, TADA3, ARPC4, ARPC4-TTLL3, TTLL3, CIDEC, IL17RE, BRK1, GHRLOS, ENSG00000276678, LOC102723663, AC022001.3, FANCD2P2, ENSG00000236062, TSEN2, TMEM40, SLC6A6, GRIP2, RNU6-454P, SH3BP5, AC090953.2, AC090948.2, ENSG00000226441, RBISP6,
ENSG00000214286, SATB1, ENSG00000232953, RNU4-85P, UBE2E1, RPL15, NKIRAS1, ENSG00000213877, TOP2B, LINC00692, SLC4A7, ENSG00000272282, CMC1, ENSG00000287774, NIFKP7, RPL31P18, ENSG00000237676, CNOT10-AS1, ENSG00000223899, AC018359.1, RPL36AP17, DCLK3, LINC02033, AC011816.2, ITGA9,
PLCD1, SLC22A13, RNU6-235P, XYLB, EXOG, GORASP1, TTC21A, ENSG00000284669, HNRNPA1P21, EEF1A1P24, RPSA, AC099332.1, ENSG00000199906, ENSG00000289169, LOC105377043, ENSG00000287415, AC099541.1, ULK4, RPL7AP83, CCDC13, ACKR2, AC099329.2, ENSG00000290317, AC006055.1, AC006058.3,
ZNF660, ZNF502, LARS2, CCR2, ENSG00000251967, PTH1R, CCDC12, KIF9, PTPN23, PTPN23-DT, SCAP, ELP6, MIR1226, VPS26BP1, RNU7-128P, CCDC51, TMA7, SHISA5, ENSG00000228350, P4HTM, LOC124909376, MIR4271, USP4, APEH, COX6CP14,
MIR5193, SEMA3F, ENSG00000207922, MIR5787, HYAL3, NAA80, RASSF1, RASSF1-AS1, NPRL2, CYB561D2, ENSG00000272104, ENSG00000235278, MANF, ENSG00000288988, IQCF5, PARP3, RRP9, PCBP4, ENSG00000285685, PHF7, UQCC5, RNU6-856P, PBRM1, SNORD19C, SNORD19B,
ITIH4, TKT, ENSG00000227224, AC012467.1, AC012467.2, CABYRP1, CACNA2D3-AS1, ENSG00000240708, CCDC66, TASOR, ARHGEF3, AC097358.2, RPS8P5, DNAH12, DENND6A, DENND6A-DT, FLNB, AC135507.1, KCTD6, SYNPR, THOC7, SCAANT1, AC012557.1, ADAMTS9-AS1, MAGI1-AS1,
MAGI1-IT1, AC114401.1, TMF1, SAMMSON, LOC105377155, PDZRN3, ENSG00000288793, RNU6-217P, ROBO1, LINC03214, TMEM183AP5, ENSG00000277746, RNU6ATAC6P, ENSG00000288780, ENSG00000239614, RPS18P6, OR5H6, LOC105373999, AC078828.1, TMEM30CP, NIT2, ABI3BP, ENSG00000242573, RPL24, ENSG00000244119,
ZPLD1, ENSG00000240107, ENSG00000243635, ENSG00000244652, ENSG00000291293, FCF1P3, MTND4LP3, MTND4P16, MTND3P6, CCDC54, HHLA2, HNRNPA1P17, MYH15, CIP2A, ENSG00000241257, AC092916.1, ZBED2, ENSG00000244720, AC117509.1, C3orf52, MIR567, SLC9C1, ENSG00000283669, CD200R1, SPICE1,
ENSG00000285943, USF3, ENSG00000239280, AC108693.2, ENSG00000240375, ATP5PBP8, ZBTB20-AS5, ENSG00000241295, ENSG00000288896, AC092468.1, ENSG00000278072, LINC02024, RPS26P21, TMEM39A, RPL10P7, ENSG00000289134, NAP1L1P3, ARGFX, HCLS1, EAF2, IQCB1, HNRNPA1P23, MIX23, WDR5B, ENSG00000242531,
WDR5B-DT, PARP14, HSPBAP1, SEC22A, ENSG00000244286, HEG1, RNA5SP137, LOC124909426, LINC01471, ENSG00000282975, MGLL, RNU2-37P, RUVBL1-AS1, AL449214.1, AC080005.1, AC112484.3, ENSG00000290242, ACAD9, ACAD9-DT, CFAP92, AC108673.3, CNBP, LOC105374101, MARK2P19, EFCAB12,
LOC100420298, ASTE1, ACAD11, TMEM108, ENSG00000251011, FAM76AP1, C3orf36, SLCO2A1, ENSG00000214289, AMOTL2, DONSONP1, PCCB, RNU6-789P, AC096992.2, ARMC8, NME9, ESYT3, PIK3CB, EEF1A1P25, ENSG00000249290, RPL31P21, PXYLP1, AC022215.2, ENSG00000288585, RNF7,
ENSG00000285558, ENSG00000279147, TFDP2, XRN1, ENSG00000241592, LINC02032, AC092958.4, AC092958.3, AGTR1, CPA3, TM4SF1, TM4SF1-AS1, ENSG00000239408, WDR70P1, WWTR1, WWTR1-AS1, ENSG00000239351, ENSG00000242791, LINC01998, ENSG00000289086, ENSG00000276055, GPR171, SETP11, AC078816.1, MIR5186,
ENSG00000242097, ENSG00000290514, ENSG00000239941, AC026347.1, LOC102724289, RN7SL300P, RNU6-901P, ENSG00000238755, DHX36, LOC124906350, LOC105374171, ENSG00000240666, LINC01487, RPL7AP24, AC104472.5, ENSG00000174912, ENSG00000230457, LINC00880, CCNL1, AC092944.1, PCBP2P4, VEPH1, SHOX2, ENSG00000277143, MLF1,
MLF1-DT, ENSG00000241211, RNU2-31P, LOC124900554, PPM1L, ENSG00000260572, NMD3, SPTSSB, AC112770.1, AC128685.1, AC007849.1, ENSG00000240373, GPR160, PHC3, PRKCI, AC073288.1, LOC102724479, RNU6-348P, MTCO1P58, ENSG00000287899, LINC02068, NCEH1, AC108667.2, LOC124900555, AC068759.1,
NLGN1-AS1, RPL8P4, ENSG00000226779, MIR4789, ENSG00000223715, ENSG00000231310, RNU6-681P, LINC00578, AC026355.2, KCNMB3, MFN1, AC007620.2, GNB4, USP13, CCDC39-AS1, ENSG00000213157, SOX2-OT, MCCC1, ENSG00000289859, SNHG33, TVP23CP3, KLHL6, ENSG00000243584, PARL, RPSAP31,
ENSG00000283765, EEF1A1P8, EIF2B5, ENSG00000272721, DVL3, AP2M1, VWA5B2, THPO, CHRD, ENSG00000289500, ENSG00000227509, MAGEF1, AC107294.1, AC107294.3, IGF2BP2, HRGP2, ENSG00000226652, AC112907.1, AC092941.1, AC092941.2, ENSG00000224563, TP63, P3H2-AS1, FGF12-AS1, OPA1-AS1,
LINC02028, LOC102724877, ENSG00000271483, RNU6-1101P, ENSG00000229334, XXYLT1, XXYLT1-AS2, RN7SL36P, APOD, ENSG00000224769, RNU2-11P, TFRC, ZDHHC1P1, RNU6-646P, CEP19, RNU4-89P, DLG1, ENSG00000272989, RUBCN, AC055764.2, ENSG00000289361, ZNF876P, ZNF141, ENSG00000248564, AC079140.6,
AC139887.1, RNF212, AC092535.4, TACC3, TMEM129, ENSG00000249006, ENSG00000249047, AL121750.1, NOP14, GRK4, RPL7AP29, RGS12, LRPAP1, TMEM128, ENSG00000289032, CRMP1, ENSG00000289414, TBC1D14, AFAP1-AS1, AC104825.1, RNA5SP152, CPZ, ALG1L3P, ENSG00000251296, LOC100422637,
CLNK, NKX3-2, ENSG00000242209, C9orf78P2, KLF17P2, CPEB2, CPEB2-DT, C1QTNF7, ENSG00000249930, PFDN1P2, LOC100421364, NACAP5, DCAF16, NCAPG, ENSG00000279379, RPL31P25, GBA3, ENSG00000251638, CCDC149, ENSG00000242640, MTND4LP22, MTND4P9, MTND3P5, RBPJ, AC024132.1,
LINC02261, ENSG00000250038, AC097480.1, ENSG00000288940, AC104071.1, AC110790.1, PGCKA1, RELL1, PGM2, ENSG00000249863, ENSG00000279386, RFC1, KLB, ENSG00000249019, AC095057.4, RHOH, LINC02265, RNA5SP160, RNU6-1195P, LOC124900697, LOC105374428, LOC124900886, AC027271.1, LRRC66, AC097522.2,
SNORA26, ENSG00000250815, AC110792.3, AC110792.2, ENSG00000248184, LINC02260, ENSG00000272969, RNU6-652P, AC110611.1, RNU6-197P, AC068620.2, PAICS, PPAT, ARL9, CHAER1, RN7SL357P, AC013724.1, AC093725.2, LOC112268475, LOC105377259, RNA5SP527, CENPC, LOC100419046, YTHDC1, ENSG00000162840,
ENSG00000289942, ENSG00000251529, ENSG00000249686, AMBN, JCHAIN, UTP3, RUFY3, SLC4A4, GC, RASSF6, CXCL8, ENSG00000249051, ODAPH, CDKL2, ENSG00000229717, NAAA, SDAD1, CXCL9, NUP54, ENSG00000286074, SCARB2, FAM47E, CCDC158, ENSG00000242727, SEPTIN11,
ENSG00000289586, LOC100421142, HIGD1AP13, ENSG00000249307, AC092542.1, LOC100419739, RNU5A-2P, RASGEF1B, ENSG00000234568, ENSG00000284516, HPSE, RNU6-469P, C4orf36, ENSG00000248180, RN7SL681P, DSPP, MEPE, RNU1-36P, RNU6-1298P, HERC6, RN7SKP244, NAP1L5, AC104785.1, GPRIN3, SNCA,
SNCA-AS1, MMRN1, ENSG00000249152, PDLIM5, ENSG00000250655, STPG2, ENSG00000289532, RAP1GDS1, ENSG00000214559, TSPAN5, RNU7-149P, ENSG00000250496, AC019131.2, C4orf54, DNAJB14, AC097459.1, MIR1255A, PPP3CA, PPP3CA-DT, ENSG00000251572, NFKB1, MANBA, BDH2, TACR3, LOC100288146,
AC004069.1, RNU6-553P, ENSG00000249264, ENSG00000250522, ENSG00000248778, AIMP1, DKK2, PAPSS1, OSTC, RNU6-431P, PLA2G12A, GAR1, GAR1-DT, RNF14P2, ENSG00000250103, ENSG00000288685, ENSG00000243280, MIR367, ANK2-AS1, RN7SL184P, CAMK2D, AC104779.1, ARSJ, UGT8, ENSG00000250272
